Disease: Fanconi renotubular syndrome 5
Species: Rattus norvegicus
Database: Rat Genome Database disease ontology annotations
Description: A Fanconi syndrome that is characterized by proximal renotubular dysfunction from birth, followed by progressive kidney disease and pulmonary fibrosis and that has material basis in homozygous mutation in the NDUFAF6 gene on chromosome 8q22.
Identifier: DOID:0080761
Synonyms: Acadian-variant Fanconi syndrome; FRTS5
Parent terms: is a autosomal recessive disease; is a Fanconi syndrome
Evidence codes: ISO sequence orthology

Genes annotated directly (1):
- Ndufaf6 (NADH:ubiquinone oxidoreductase complex assembly factor 6): ISO from OMIM; ISO from ClinVar PMID:25741868
